Rapp-Hodgkin syndrome
Homo sapiens, Enrichr library Rare Diseases AutoRIF Gene Lists

Set type: genes associated with a disease
Resource: https://amp.pharm.mssm.edu/geneshot/

Genes (15):
- CD4 (CD4 molecule)
- CKAP4 (cytoskeleton associated protein 4)
- CXCR4 (C-X-C motif chemokine receptor 4)
- DLX5 (distal-less homeobox 5)
- DLX6 (distal-less homeobox 6)
- ITCH (itchy E3 ubiquitin protein ligase)
- PALM (paralemmin)
- PIN1 (peptidylprolyl cis/trans isomerase, NIMA-interacting 1)
- SAMHD1 (SAM and HD domain containing deoxynucleoside triphosphate triphosphohydrolase 1)
- SEM1 (SEM1 26S proteasome subunit)
- SRI (sorcin)
- TNF (tumor necrosis factor)
- TP53 (tumor protein p53)
- TP63 (tumor protein p63)
- TRAF6 (TNF receptor associated factor 6)
